Structure: atrioventricular canal cardiac muscle
Species: Mus musculus
Database: Alliance of Genome Resources curated wild-type expression
Identifier: EMAPA:36773
Parent terms: part of atrioventricular canal; part of cardiac muscle tissue
Aspect: anatomical structure

Genes expressed here (23):
- Msx2 (msh homeobox 2): (TS20, RNA in situ) PMID:11512673; (TS19, RNA in situ) PMID:20225205; 3 more
- Bmp2 (bone morphogenetic protein 2): (TS20, RNA in situ) PMID:11512673; (TS17, RNA in situ) PMID:41125893; 5 more
- Fzd2 (frizzled class receptor 2): (TS20, RNA in situ) PMID:19961844
- Lbh (limb-bud and heart): (TS15, RNA in situ) PMID:15958514; (TS20, RNA in situ) PMID:15958514
- Gja1 (gap junction protein, alpha 1): (TS17, immunohistochemistry) PMID:22683331
- Smad5 (SMAD family member 5): (TS15, immunohistochemistry) PMID:25336743
- Smad9 (SMAD family member 9): (TS15, immunohistochemistry) PMID:25336743
- Vcan (versican): (TS15, RNA in situ) PMID:10930438
- Cybb (cytochrome b-245, beta polypeptide): (TS17, immunohistochemistry) PMID:32655758
- Gjc1 (gap junction protein, gamma 1): (TS15, immunohistochemistry) PMID:10381888; (TS16, RNA in situ) PMID:10381888
- Tbx20 (T-box 20): (TS14, RNA in situ) PMID:14550786
- Has2 (hyaluronan synthase 2): (TS15, RNA in situ) PMID:10930438
- Tnni3 (troponin I, cardiac 3): (TS19, immunohistochemistry) PMID:24623077; (TS26, immunohistochemistry) PMID:24623077; 6 more
- Nog (noggin): (TS16, knock-in reporter) PMID:17218603; (TS19, knock-in reporter) PMID:17218603
- Vegfa (vascular endothelial growth factor A): (TS17, RNA in situ) PMID:11290292
- Coro1b (coronin, actin binding protein 1B): (TS15, immunohistochemistry) PMID:23562652; (TS17, immunohistochemistry) PMID:23562652
- Smad1 (SMAD family member 1): (TS15, immunohistochemistry) PMID:25336743
- Arid3b (AT-rich interaction domain 3B): (TS14, RNA in situ) PMID:25336743
- Tgfb2 (transforming growth factor, beta 2): (TS15, RNA in situ) PMID:25336743
- Acta2 (actin alpha 2, smooth muscle, aorta): (TS21, immunohistochemistry) PMID:32151560
- Myl2 (myosin, light polypeptide 2, regulatory, cardiac, slow): (TS16, RNA in situ) PMID:9892427
- Tbx3 (T-box 3): (TS22, immunohistochemistry) PMID:24623077; (TS20, immunohistochemistry) PMID:24623077; 3 more
- Tbx2 (T-box 2): (TS15, RNA in situ) PMID:24441423
